# UTP metabolic process

Organism: Mus musculus
Source: Gene Ontology annotations
Aspect: biological process
Evidence codes: IEA electronic annotation; ISO sequence orthology

The chemical reactions and pathways involving UTP, uridine (5'-)triphosphate.

Genes annotated directly (1):
- Ak3 (adenylate kinase 3): involved in, IEA; ISO

Further genes annotated to more specific terms (10):
- Nme3 (NME/NM23 nucleoside diphosphate kinase 3)
- Nme7 (NME/NM23 family member 7)
- Nme9 (NME/NM23 family member 9)
- Nme1 (NME/NM23 nucleoside diphosphate kinase 1)
- Entpd7 (ectonucleoside triphosphate diphosphohydrolase 7)
- Nme5 (NME/NM23 family member 5)
- Nme2 (NME/NM23 nucleoside diphosphate kinase 2)
- Nme6 (NME/NM23 nucleoside diphosphate kinase 6)
- Nme4 (NME/NM23 nucleoside diphosphate kinase 4)
- Cad (carbamoyl-phosphate synthetase 2, aspartate transcarbamylase, and dihydroorotase)

Identifier: GO:0046051
Synonyms: UTP metabolism
Parent terms: is a nucleoside triphosphate metabolic process; is a pyrimidine ribonucleoside triphosphate metabolic process; is a pyrimidine ribonucleotide metabolic process
Child terms with annotated genes: UTP biosynthetic process (9); UTP catabolic process (1)
